Organism: Homo sapiens
Source: Gene Ontology annotations
Aspect: molecular function
Evidence codes: IBA biological aspect of ancestor; IDA direct assay; IEA electronic annotation; ISS sequence or structural similarity; TAS traceable author statement

Genes annotated directly (3):
- MAPK8: enables, IDA PMID:21095239; IDA PMID:8654373; TAS; ISS (part of energy homeostasis; occurs in white adipocyte; occurs in cytoplasm); 1 more
- MAPK9: enables, IDA PMID:8654373; TAS; IBA; IEA
- MAPK10: enables, TAS PMID:8654373; TAS; IBA; ISS PMID:8654373

GO term: JUN kinase activity
Catalysis of the reaction: JUN + ATP = JUN phosphate + ADP. This reaction is the phosphorylation and activation of members of the JUN family, a gene family that encodes nuclear transcription factors.
Identifier: GO:0004705
Synonyms: JNK
Parent terms: is a MAP kinase activity
